Set: PMC9646482-mmc15.xlsx-ST15B AA-specific-pQTLs-Unnamed 13 TEAD1
Species: Homo sapiens
Database: Enrichr library Rummagene transcription factors
Study: PMC9646482
Set type: gene sets mined from supplementary tables of open-access papers
Resource: https://rummagene.com/

Genes (829):
RNASE3, ADH7, KIR2DS4, RTN4R, NAGPA, ADH1C, FSTL1, CST7, ENTPD1, HPR, AFM, LECT2, IFNAR1, ICAM5, C9, NCK2, CD14, FOLR2, HAGH, APOBEC3H, TAPBP, CST3, IL15RA, CTSH, MSR1,
LILRA1, ENPP5, MAN1A2, UPP1, GP6, PGLYRP1, PLXND1, NCF1C, CHL1, HK2, LILRB5, LRP4, PNP, NAGLU, CBLN4, SH3GLB2, PTK7, SELPLG, TARS1, RECQL, NT5C, ASPH, ARL3, PARK7, NSFL1C,
APLP2, ALCAM, PLXNC1, KIR2DL3, TBCB, CFHR1, CPXM1, CBR3, GRN, IDUA, PLOD3, SCUBE1, ZFAND1, RARRES2, CD300A, C7, NPW, STX8, IGLL1, LSAMP, LILRA6, SAA1, GSTM1, RNPEP, SNX8,
PRSS3, SEMA3E, TPP1, SNUPN, NAPA, CYB5R2, CD200, ST3GAL1, FGFBP3, EPHA5, GBP1, CLEC12A, DPEP2, CXCL2, ARHGAP45, FBP1, TNFAIP8, PSG4, FCRL1, RET, ENTPD6, DDX19B, CXCL16, GCLM, CST5,
AIF1L, C1QC, NELL1, GSS, HTRA1, CFB, CRP, EGF, IL5RA, PLA2R1, SPARC, PCOLCE, TMEFF1, IGLL5, LGMN, LGALSL, CPM, LUM, LAYN, IL27RA, IL12B, GZMK, TPST2, CTSV, CLPS,
LGALS3BP, CA13, CD109, DLK1, DKK1, GSTP1, ITIH5, CCL25, TRIL, IRF3, TCEA1, PLG, PDHX, EFNA5, IL1R2, TGFBR3, SMOC1, PYGL, ST6GALNAC6, S100A6, SLITRK6, ESAM, SWAP70, ADAMTS13, CASP3,
AKR1A1, UNC5D, COL6A3, CXCL6, FBLN1, MST1, LILRA4, AMY2A, PRSS3P2, CLSTN2, KIR2DL2, TNFRSF1A, LILRA3, APRT, DNER, NTN4, MAPK3, CACNA2D3, LGALS2, CLEC1B, TAFA5, BLVRA, SCG3, GSTO1, B4GALT2,
DARS1, F11, CFD, LDHA, LGALS3, FCN2, SERPINA10, LRP8, FCRL5, ICAM1, AKR1C4, APOL1, LGALS9C, NOTCH1, STARD5, MIA, METTL24, GSR, CTRB2, S100A4, IL16, AGRN, CD46, FRZB, FAM20A,
PRKCA, ANG, FHIT, MICOS10-NBL1, LY75-CD302, PDGFRL, CD55, EPHA1, SEMA7A, MATN2, BST1, PDE5A, LIFR, KREMEN1, NPNT, ADPRS, CROT, LDLRAP1, F7, GSTA2, FCRL2, C1QL1, ANXA2P2, TBCE, PRSS57,
ARRB1, CFH, AKR1C3, APOF, TFF2, NTRK3, DBI, PSG7, MANEA, PROS1, TIMP3, SH3BGRL2, KL, PDCD5, PDCD1LG2, SERPINE1, BDH2, CEACAM1, VSIR, CHAD, ROBO1, ITIH4, KIR2DP1, MMP2, TPSAB1,
NCAM1, AKR1C1, GC, TGFBI, CHST11, LRRC4C, SERPINB13, IGLON5, PPP2R5A, PTN, FCRLB, REG4, CLEC11A, CHI3L1, KIR3DL1, PLAUR, AMY1A, CNRIP1, CPQ, MAN1C1, MMP1, LY9, MFAP4, CRABP2, CFI,
LBP, NOTCH3, PAK4, GSTA1, ADAM23, HADH, POFUT3, MATN4, HAVCR2, ROR2, GSN, DTD2, KIR2DL4, CMPK1, TREML2, KIFBP, TNXB, ENO2, HDHD2, HBZ, DNAJC10, NTRK2, MRC1, CXCL3, GSTM4,
FAM151A, APOL3, PEAR1, CTSO, CAPN2, NFASC, S100A7A, GP1BA, FCRL3, LRRC32, ITLN2, TPSB2, FAM20B, CDON, SPOCK2, SPINT2, CPB2, TMEM132C, REG3G, FAM3B, LCT, IL22RA2, ENPP7, PDGFD, F10,
GALNT16, HS6ST1, DOK2, LRIG3, ACP1, NBL1, AOC1, CAPG, GPC5, PSG8, PROK2, NQO1, GRHPR, SPINK7, CTSE, CSF1R, RAC1, PSG6, SERPINF1, RETN, GMPR2, COL15A1, UNC5B, GSTM3, SEMA4D,
TIRAP, CPNE1, TINAGL1, NTM, TFPI2, KIR3DL3, PEBP1, ASPN, PRTN3, PTPRU, ATRN, KIR2DS1, CD248, ABO, FOLR3, DUSP28, HARS1, GBP2, GPC1, EPHB6, MX1, OLFM1, NAXE, CRK, MTERF1,
TREM1, SLITRK3, KYNU, QPCTL, TMEM132D, TNXA, HSP90B1, ADGRE5, CRHBP, SHANK3, SEZ6L, KLK8, CTRB1, ANGPTL1, HYAL1, SIRPB1, ST3GAL6, PDIA5, PLA2G2A, CLSTN1, PSAT1, BPNT1, CTSF, TFF1, POMGNT2,
SERPINH1, CTSL, ACE, KIR2DL5B, SPON2, KLB, ART3, LGALS4, AKR7L, IL1RAP, LIPN, ALPI, TNFRSF17, OXT, GUK1, HPGDS, LGALS9B, KLK11, ADH1B, GSTA3, GNPNAT1, F5, HP, MMP7, BCAN,
IGSF3, PNKP, NEO1, SCARA5, TAX1BP3, AGT, MDGA2, MICA, MTHFS, NT5E, S100A7P3, C6, PGLYRP2, PLXNA4, SFRP1, PPT1, KIR2DS5, CFHR2, SERPINA3, EMILIN3, CADM2, CA11, FAM3D, H6PD, CXCL5,
PLA2G7, APOC1, UGDH, PSG1, CDHR5, GAA, PPME1, A1BG, CD209, CD36, TSTD1, ERAP1, PGLS, DTD1, GHR, POGLUT1, PRSS2, GGH, AMY1B, GMFG, ROR1, QDPR, GPNMB, TXNDC5, VWA2,
DSC2, APOBEC3B, PROC, DSG2, GREM2, DKK3, S100A7, PDGFRB, NID1, CCL22, ENTPD5, SHMT1, ART4, REG1A, KLK14, PNLIPRP1, SPON1, UGT1A6, VIT, CBL, MGAT4B, CD177, RDX, B4GALT6, CPN2,
TRIP10, WFIKKN2, LY75, KIR3DL2, MBL2, LRIG1, SECTM1, CCN5, CLEC3B, EPHA2, PCOLCE2, DCN, AKR1C2, EGFR, MAN2B2, PTGFRN, PSG9, ACY1, GFRA2, CA3, APOA4, PDXK, SEMA5A, MATN3, ANTXR2,
APOBEC3F, XXYLT1, SIGLEC15, CXCL11, BOLA1, CLIC4, IGDCC4, SAA2, AKR1B1, CNTN4, MFGE8, ST8SIA6, MET, PRCP, SPINK5, BCHE, ANXA1, GPD1, SIRPG, ANXA2, SMPD1, CD33, SRL, IL6ST, APOBEC3D,
WFDC1, SLPI, GAS6, LINGO1, SCARF1, OBP2B, CA6, A4GALT, NANS, RGMB, KIR2DL1, GAS1, MX2, CCL15, FLRT2, OBP2A, AMY1C, HS3ST3B1, TNFRSF11B, POSTN, APOL4, GBP3, RNASE4, MDH2, MICB,
EPHB2, PTPRJ, SFTPB, ANXA4, MMP12, IL36R, RBP7, ISG15, CHIT1, CRELD1, NLGN1, GXYLT1, GDI2, ADGRE2, CADM1, AMY2B, AK1, TREM2, EPHB4, ALPG, SERPING1, C2, SAA4, NAAA, MANBA,
CHST4, RAB21, GUSB, COLEC12, KIR3DP1, CRYZ, ACP6, EDAR, CD48, SIGLEC6, COMP, DPEP1, IL11RA, AP1G2, CNTNAP2, PCSK7, KIR2DS3, RARRES1, PF4V1, RNASE2, LGALS9, MAPK12, ICAM4, BTD, TNFRSF1B,
PCYOX1, ALPP, LILRA2, HSPB1, FCN1, NAPG, NPTX1, ICOSLG, MSMB, LAP3, PSME2, MST1L, HGFAC, DPT, NPL, TCN2, SEMA6A, ADSS1, CNTN2, APOL2, GFRAL, CR1, NRP2, DEFB1, IL33R,
MGP, ALDOC, SEMA4A, LILRA5, POGLUT3, COLEC11, MXRA7, PDCD6, POFUT1, HEBP1, KLK10, ALDH3A1, PIP4K2A, NCF1, CXCL1, HSPG2, CCL3L3, GLIPR2, SERPINB1, CLMP, HSP90B2P, IL6R, CR1L, ALAD, KLK7,
MSANTD3-TMEFF1, SIGLEC5, MMP19, MMP10, MRC2, GLTPD2, SLAMF7, TPI1, KIR2DL5A, SEMA3G, SEMA6B, PSG3, ELANE, SPINK2, SPINT1, FN1, ECI2, REG1B, PIP, AKR7A3, GRAMD1C, IFNLR1, RAB6B, GSTM5, PRSS1,
GCA, SORD, AHSG, BPIFB1, SPHK1, DDX19A, PF4, EPHB1, CAMP, IL20RA, C1QTNF9B, KLKB1, ITPA, TLR3, LILRB2, TPT1P8, SVEP1, NME4, AMIGO2, PPID, COL6A2, CNTN1, PHPT1, PTGR1, COCH,
APOBEC3G, CNDP1, ACYP2, CRTAC1, ADH1A, AKR7A2, CEACAM6, FETUB, LANCL1, SELP, PCSK9, ENPEP, GSTA5, FAH, TPT1, PLAU, FJX1, IGFALS, ITLN1, CA1, FGL1, PENK, IL18R1, GM2A, HTATIP2,
C1QTNF9, GNPTG, CTSB, TXNL4B, KIR2DS2, ASAH2, VOPP1, NCAM2, LEFTY2, ITIH3, EVL, KIR3DS1, CXCL12, MINPP1, NUDT9, MESD, ENGASE, CCDC126, CHST12, LILRB1, MTHFD1, HIBCH, TXNDC15, FAHD1, KIRREL2,
ITIH2, NIT2, MMAB, CTSZ, BMP1, CPOX, DPP7, IDH1, PRG3, ITIH1, CCL23, PCDH9, CCL3L1, NEGR1, SIGLEC14, CARS1, MYOC, TXNDC12, TNFRSF21, NRCAM, LRP11, LEPR, ARSK, QPCT, CCL3,
IL1R1, C5, CRTAM, CEL, IL17RA, ASGR1, CCL8, CHKB, DPY30, CCN4, CEACAM7, NCF1B, DAPP1, F13B, CYB5D2, SERPINE2, ACOT13, SCARF2, GPX7, IL18BP, PRDX6, COL18A1, FAS, ENG, NQO2,
CEACAM5, CCL18, VWA1, KDR
